GO term: selenocysteine incorporation
Species: Xenopus tropicalis
Database: Gene Ontology annotations
Description: The incorporation of selenocysteine into a peptide; uses a special tRNA that recognizes the UGA codon as selenocysteine, rather than as a termination codon. Selenocysteine is synthesized from serine before its incorporation; it is not a posttranslational modification of peptidyl-cysteine.
Identifier: GO:0001514
Parent terms: is a translational readthrough
Aspect: biological process
Evidence codes: IBA biological aspect of ancestor; IEA electronic annotation; ISS sequence or structural similarity

Genes annotated directly (5):
- eefsec (eukaryotic elongation factor, selenocysteine-tRNA-specific): acts upstream of or within, IEA | involved in, IBA
- secisbp2 (SECIS binding protein 2): acts upstream of or within, IEA | involved in, IBA
- secisbp2l (SECIS binding protein 2-like): acts upstream of or within, IEA
- sepsecs (Sep (O-phosphoserine) tRNA:Sec (selenocysteine) tRNA synthase): acts upstream of or within, ISS; IEA | involved in, IBA
- trnau1ap (tRNA selenocysteine 1 associated protein 1): involved in, IBA
